GO term: polyamine metabolic process
Species: Candida albicans SC5314
Database: Gene Ontology annotations
Description: The chemical reactions and pathways involving polyamines, any organic compound containing two or more amino groups.
Identifier: GO:0006595
Synonyms: polyamine metabolism
Parent terms: is a biogenic amine metabolic process
Child terms with annotated genes: polyamine biosynthetic process (6); polyamine catabolic process (1); spermine metabolic process (1); spermidine metabolic process (4); putrescine metabolic process (3)
Aspect: biological process
Evidence codes: IEA electronic annotation

Genes annotated directly (1):
- SPE3 (spermidine synthase): acts upstream of or within, IEA

Further genes annotated to more specific terms (7):
CAALFM_C302180CA, CAALFM_CR04870CA, CAALFM_C113330CA, GBU1, SPE2, SPE1, AGT1
